Organism: Mus musculus
Source: miEAA, miRTarBase mature

microRNAs (1):
- mmu-miR-301b-3p

microRNA set: Galc
